Organism: Homo sapiens
Source: Enrichr library ARCHS4 IDG Coexp
Set type: genes whose expression correlates most with the named gene across public RNA-seq samples
Resource: http://amp.pharm.mssm.edu/archs4

Genes (299):
ABAT, ABCA2, ABR, AC005336.5, AC138969.4, AC255361.1, ACAP3, ADAM11, ADD1, ADGRB1, ADGRB2, ADGRL1, ADORA1, AGAP3, AGT, AHCYL1, ALDH2, ALDH4A1, AP2A2, APBB1, APC2, APCS, APLP1, APOC4-APOC2, APP,
ARHGAP21, ARHGEF10L, ARHGEF17, ARHGEF25, ARHGEF4, ARNT2, ASIC1, ASPHD1, ASPNAT, ATP1A3, ATP1B2, ATP2B2, ATP6V0C, ATP9A, B3GAT1, B4GALNT4, BOK, BRSK1, BRSK2, BSN, C2orf72, C8G, CA11, CACNG7, CADM3,
CADM4, CALM3, CAMK2N1, CARNS1, CASKIN1, CD81, CDC42BPB, CDK18, CELSR2, CEND1, CEP170B, CERCAM, CERS1, CHRD, CIC, CLIP2, CLIP3, CLSTN1, CLSTN3, CNTNAP1, CORO2B, CPLX1, CPLX2, CTIF, CTNND2,
CTSF, DAAM2, DAB2IP, DCLK2, DCTN1, DDR1, DKK3, DLG4, DMPK, DNAJB2, DNM1, DUSP8, DVL3, DYNLL2, EFHD1, ELAVL3, EPB41L1, EVI5L, FAIM2, FAM131B, FAM168A, FAM171A1, FAM219A, FGF1, FGFR3,
FHIP2B, FMNL2, GABBR1, GAS7, GDF1, GDI1, GFAP, GGT7, GJB1, GNAO1, GNB1, GPC1, GPR162, GPRC5B, GPT, GRIN1, GRIN2C, GRINA, HAPLN2, HCN2, HIP1R, IGSF8, INF2, IQSEC2, IQSEC3,
JPH3, JPH4, KAZN, KCNJ10, KCNJ9, KCNQ2, KIF1A, KIF5A, KIF5C, KIFC2, KLC2, KNDC1, LAMB2, LCNL1, LENG8, LGI3, LMTK1, LMTK3, LRP1, LRP3, LRRC4B, LTBP3, LYNX1, LZTS2, MAG,
MAN2C1, MAP1A, MAP4, MAPK11, MAPK8IP1, MAPK8IP2, MAPK8IP3, MAPRE3, MAPT, MBP, MCF2L, MDGA1, MEGF8, MIB2, MICAL3, MINK1, MOG, MPRIP, MST1, MT-ND3, MTCL2, MTSS2, MTURN, MYRF, NACAD,
NACC2, NCDN, NCOR2, NCS1, NDRG2, NDRG4, NDST1, NFASC, NFIC, NFIX, NGEF, NISCH, NLGN2, NPDC1, NPIPA1, NPTXR, NRXN2, NXPH3, NYAP1, OBSL1, OLFM1, OLFM2, OPLAH, OR2I1, PACS2,
PACSIN1, PALM, PAQR6, PCDHGC3, PDZD4, PHLDB1, PHYHIP, PIP4K2B, PIP5K1C, PKD1, PLEKHB1, PLEKHG5, PLXNA3, PLXNB1, PLXNB3, PPFIA4, PPP1R12C, PPP2R2C, PPP2R5B, PRKAR1B, PROC, PRRC2B, PRRT2, PSD, PSD2,
PTGDS, PTOV1, RAB11FIP3, RAB6B, RALGDS, RIMS3, RP11-5P22.1, RP5-1187M17.10, RUNDC3A, RUSC2, SCAMP5, SCRIB, SDC3, SEPTIN3, SEPTIN4, SEPTIN5, SEPTIN8, SEZ6L2, SGSM2, SH3GLB2, SHANK3, SHC2, SIN3B, SKI, SLC12A5,
SLC17A7, SLC22A17, SLC25A18, SLC25A23, SLC6A7, SLC8A2, SMARCD3, SNCB, SNPH, SNRNP70, SPARCL1, SPTAN1, SPTBN4, SRCIN1, STMN3, STXBP1, SV2A, SYN1, SYNGAP1, SYP, SYT11, SYT7, TAOK2, TBC1D17, TEF,
THRA, TMEM132A, TMEM151A, TMEM278, TMEM59L, TMEM94, TNK2, TNPO2, TNS2, TOM1L2, TP53INP2, TPPP, TRIM8, TSPAN9, TTBK1, TUBB4A, UNC5A, VWA1, WNK2, ZC3H7B, ZCCHC24, ZMIZ2, ZNF358, ZSWIM8

Gene set: NRBP2 IDG kinase ARCHS4 coexpression
